Organism: Homo sapiens
Source: DisGeNET, curated associations
Class: Finding

Associated genes (9):
- EPOR (erythropoietin receptor): score 0.50; CTD, GENOMICS_ENGLAND; 2 papers
- VHL (von Hippel-Lindau tumor suppressor): score 0.50; GENOMICS_ENGLAND; 1 papers
- HBB (hemoglobin subunit beta): score 0.40; CTD; 2 papers
- GH1 (growth hormone 1): score 0.30; CTD; 1 papers
- HBA1 (hemoglobin subunit alpha 1): score 0.30; CTD; 1 papers
- HBA2 (hemoglobin subunit alpha 2): score 0.30; GENOMICS_ENGLAND; 2 papers
- JAK2 (Janus kinase 2): score 0.30; CTD; 1 papers
- SLC30A10 (solute carrier family 30 member 10): score 0.30; CTD; 1 papers
- EGLN3 (egl-9 family hypoxia inducible factor 3): score 0.30; GENOMICS_ENGLAND; 1 papers

Disease: Erythrocytosis
UMLS: C1527405
